Eip78C (Ecdysone-induced protein 78C)
Drosophila melanogaster, TFLink, small- and large-scale evidence

Targets (120):
- aay (astray)
- Acbp1 (Acyl-CoA binding protein 1)
- Arl1 (ADP ribosylation factor-like 1)
- Art3 (Arginine methyltransferase 3)
- Atg2 (Autophagy-related 2)
- bbg (big bang)
- bbg-RC
- bbx (bobby sox)
- Bdp1 (B double prime 1)
- blw (bellwether)
- bowl (brother of odd with entrails limited)
- brm (brahma)
- brwl (brickwall)
- Btk (Bruton tyrosine kinase)
- CAH3 (Carbonic anhydrase 3)
- CBP (sarcoplasmic calcium-binding protein)
- CenG1A (Centaurin gamma 1A)
- CG1142 (uncharacterized protein)
- CG11870-RC
- CG11872-RA
- CG12093 (uncharacterized protein)
- CG13016 (uncharacterized protein)
- CG13018 (uncharacterized protein)
- CG13876 (uncharacterized protein)
- CG13876-RA
- CG13921 (uncharacterized protein)
- CG13921-RC
- CG14968 (uncharacterized protein)
- CG1602 (uncharacterized protein)
- CG17834 (uncharacterized protein)
- CG1888 (uncharacterized protein)
- CG1907 (uncharacterized protein)
- CG2993 (uncharacterized protein)
- CG31284-RA
- CG32767 (uncharacterized protein)
- CG32767-RB
- CG32772 (uncharacterized protein)
- CG34126 (uncharacterized protein)
- CG34126-RB
- CG3437 (uncharacterized protein)
- CG3552 (uncharacterized protein)
- CG42240 (uncharacterized protein)
- CG42240-RA
- CG42260 (uncharacterized protein)
- CG42260-RA
- CG4496 (uncharacterized protein)
- CG4586 (uncharacterized protein)
- CG5611 (uncharacterized protein)
- CG6565 (uncharacterized protein)
- CG7379 (uncharacterized protein)
- CG8067 (uncharacterized protein)
- CG8079 (uncharacterized protein)
- CG8320 (uncharacterized protein)
- CG8419 (uncharacterized protein)
- CG8892 (uncharacterized protein)
- CG9399 (uncharacterized protein)
- CG9522 (uncharacterized protein)
- chas (chascon)
- chif (chiffon)
- Chro (Chromator)
- Ctf4 (Chromosome transmission fidelity 4)
- cu (curled)
- dati (datilografo)
- Dpit47 (DNA polymerase interacting tpr containing protein of 47kD)
- dpp (decapentaplegic)
- Duox (Dual oxidase)
- eIF2Bbeta (eukaryotic translation initiation factor 2B subunit beta)
- Fkbp14 (FK506-binding protein 14)
- Gapdh2 (Glyceraldehyde 3 phosphate dehydrogenase 2)
- Gcn5 (Gcn5 acetyltransferase)
- Gdap2 (Gdap2)
- Gk1 (Glycerol kinase 1)
- Gprk2 (G protein-coupled receptor kinase 2)
- gw (gawky)
- HmgZ (HMG protein Z)
- Hsp27 (Heat shock protein 27)
- ITP (Ion transport peptide)
- itpl1
- itpl2
- Keap1 (Keap1)
- kuk (kugelkern)
- kuk-RB
- lama (lamina ancestor)
- Lon (Lon protease)
- Lpin (Lipin)
- mRpL41 (mitochondrial ribosomal protein L41)
- mRpS10 (mitochondrial ribosomal protein S10)
- mRpS23 (mitochondrial ribosomal protein S23)
- Mtl (Mig-2-like)
- ng1 (new glue 1)
- nrv1 (nervana 1)
- Ns2 (Nucleostemin 2)
- Nuak (Nuak family kinase)
- PAN3 (Poly(A) specific ribonuclease subunit PAN3)
- pdgy (pudgy)
- Pex11
- ph-p (polyhomeotic proximal)
- Piezo (piezo)
- PIG-F (Phosphatidylinositol glycan anchor biosynthesis class F)
- PIG-G (Phosphatidylinositol glycan anchor biosynthesis class G)
- PNPase (Polynucleotide phosphorylase)
- pnut (peanut)
- POSH (Plenty of SH3s)
- REPTOR (Repressed by TOR)
- RpS3A (Ribosomal protein S3A)
- sbb (scribbler)
- sdk (sidekick)
- Sesn (Sestrin)
- Setd3 (SET domain containing 3)
- sgll (sugarlethal)
- SLC5A11 (Sodium/solute co-transporter-like 5A11)
- Ssl1 (Suppressor of stem-loop mutation)
- Syx4 (Syntaxin 4)
- Tina-1 (Troponin C-akin-1)
- Trp1 (Translocation protein 1)
- Trp1-RB
- Ugalt (UDP-galactose transporter)
- ver (verrocchio)
- wtrw (water witch)
- ZnT63C (Zinc transporter 63C)
